# PMC6308911-mmc1.xlsx-ENCODE IR IGH NGH-Unnamed 25 INSR

Organism: Homo sapiens
Source: Enrichr library Rummagene kinases
Set type: gene sets mined from supplementary tables of open-access papers
Resource: https://rummagene.com/

Genes (77):
- ACVR2A (activin A receptor type 2A)
- ADAM33 (ADAM metallopeptidase domain 33)
- AGFG2 (ArfGAP with FG repeats 2)
- ANGPT4 (angiopoietin 4)
- ANK3 (ankyrin 3)
- ANO4 (anoctamin 4)
- AR (androgen receptor)
- AVPR1A (arginine vasopressin receptor 1A)
- B4GALT6 (beta-1,4-galactosyltransferase 6)
- BCL2L1 (BCL2 like 1)
- CD302 (CD302 molecule)
- CEP290 (centrosomal protein 290)
- COL7A1 (collagen type VII alpha 1 chain)
- CYP7B1 (cytochrome P450 family 7 subfamily B member 1)
- DNASE1L1 (deoxyribonuclease 1 like 1)
- DUSP2 (dual specificity phosphatase 2)
- DYNC1I1 (dynein cytoplasmic 1 intermediate chain 1)
- EEF1A2 (eukaryotic translation elongation factor 1 alpha 2)
- EGFL6 (EGF like domain multiple 6)
- ENPP4 (ectonucleotide pyrophosphatase/phosphodiesterase 4)
- ENPP5 (ectonucleotide pyrophosphatase/phosphodiesterase family member 5)
- EPHB3 (EPH receptor B3)
- EPHX2 (epoxide hydrolase 2)
- EZR (ezrin)
- F3 (coagulation factor III, tissue factor)
- FAM111A (FAM111 trypsin like peptidase A)
- FRAS1 (Fraser extracellular matrix complex subunit 1)
- FZD3 (frizzled class receptor 3)
- GABRA5 (gamma-aminobutyric acid type A receptor subunit alpha5)
- GABRE (gamma-aminobutyric acid type A receptor subunit epsilon)
- GLYCTK (glycerate kinase)
- GNG11 (G protein subunit gamma 11)
- GPC1 (glypican 1)
- GPM6B (glycoprotein M6B)
- GPRC5C (G protein-coupled receptor class C group 5 member C)
- HOPX (HOP homeobox)
- IGF1 (insulin like growth factor 1)
- IGF2BP1 (insulin like growth factor 2 mRNA binding protein 1)
- IGSF10 (immunoglobulin superfamily member 10)
- IL17RE (interleukin 17 receptor E)
- IL6 (interleukin 6)
- KAZALD1 (Kazal type serine peptidase inhibitor domain 1)
- KCNAB1 (potassium voltage-gated channel subfamily A regulatory beta subunit 1)
- LARP6 (La ribonucleoprotein 6, translational regulator)
- LRFN4 (leucine rich repeat and fibronectin type III domain containing 4)
- MET (MET proto-oncogene, receptor tyrosine kinase)
- MTUS1 (microtubule associated scaffold protein 1)
- MX1 (MX dynamin like GTPase 1)
- MX2 (MX dynamin like GTPase 2)
- N4BP2 (NEDD4 binding protein 2)
- NCKAP5 (NCK associated protein 5)
- OLFM2 (olfactomedin 2)
- PCDH9 (protocadherin 9)
- PDE3A (phosphodiesterase 3A)
- POSTN (periostin)
- PSPH (phosphoserine phosphatase)
- RAMP1 (receptor activity modifying protein 1)
- RARRES2 (retinoic acid receptor responder 2)
- RBMS3 (RNA binding motif single stranded interacting protein 3)
- RUNX1T1 (RUNX1 partner transcriptional co-repressor 1)
- SCN3A (sodium voltage-gated channel alpha subunit 3)
- SDK1 (sidekick cell adhesion molecule 1)
- SERPINB9 (serpin family B member 9)
- SFRP2 (secreted frizzled related protein 2)
- SFRP4 (secreted frizzled related protein 4)
- SLC16A12 (solute carrier family 16 member 12)
- SLCO4C1 (solute carrier organic anion transporter family member 4C1)
- SMPDL3A (sphingomyelin phosphodiesterase acid like 3A)
- SPATA13 (spermatogenesis associated 13)
- TAFA2 (TAFA chemokine like family member 2)
- TBC1D1 (TBC1 domain family member 1)
- TGFBR1 (transforming growth factor beta receptor 1)
- TLR3 (toll like receptor 3)
- TPM2 (tropomyosin 2)
- TSPAN1 (tetraspanin 1)
- TTC14 (tetratricopeptide repeat domain 14)
- XRCC1 (X-ray repair cross complementing 1)

Study: PMC6308911
